ZNF566 (zinc finger protein 566)
Homo sapiens, ChEA3 tissue library, lymphatic

Content: genes co-expressed with the factor in samples of this tissue

Co-expressed genes (300):
CDC40, ZNF765, EFCAB11, ZNF813, FRG1HP, ZNF701, PUS7L, ZNF674, ZNF525, GCC2, PFN1P2, ZNF785, DMAC2L, GUSBP2, L3MBTL1, SMIM8, TTC5, ZNF790, ZBTB35, ZNF605, ZNF626, ZNF345, ZNF383, ZNF529, RPAIN,
MRLN, GANC, ZNF573, C2orf92, CCDC32, PGGT1B, ZNF546, ZNF544, NBPF9, SNAPC5, DET1, SCAND2P, RBM4B, RRN3P3, WDR89, WHAMMP3, ZKSCAN7, ZC3H6, GTF2IP7, ZNF28, PIGL, CH17-472G23.2, ZNF774, PIGBOS1, RP11-58E21.1,
KRABD5, RP11-1023L17.1, MMP24, TMEM161B, RP11-345P4.6, ZNF793, NKAP, TEN1-CDK3, HLA-L, ZNF519, TNFRSF10A, AC005154.7, ZSCAN32, OSGEPL1, PRR4, RP5-1099D15.1, GUSBP1, RP11-10O17.1, ROCK1, TIMM23B, LRRC37A17P, ZNF44, ZNF875, RSRC1, RP11-480I12.9,
ALG14, SUGT1P2, ZNF141, RAB11FIP2, ZNF891, PKD2L2, METTL15, FBXO24, DLEU1, LRRC37A, DNASE1, ARL17B, STXBP4, ZNF493, RP11-33B1.1, ACBD6, ZNF268, ZNF33A, TMF1, SENP8, MEAK7, NSUN6, TMEM191C, LASP1NB, EPC1,
COX7BP2, ZNF660, PAAF1, ZNF585A, NBPF11, MED28, TAF1, CHST12, NBPF12, MCPH1, LINC01347, ZNF619, MPV17L, THUMPD3, LRRC37A2, CREB1, ZNF415, GTF2IP12, RBM12B, TYW3, ARK2N, NMNAT1, LCORL, ZNF583, DIS3L,
ERCC4, HLA-DPB2, HERC2P4, XKR4, ABRAXAS1, ZFAT, RP11-646I6.3, ANKRD36C, RPP38, ZNF761, IPO5P1, ZNF253, ZNF43, LINC00680, SPDYE1, ZNF154, MED6, POLK, LRRC37BP1, TPTE2P2, SEPTIN7P6, ST13P15, METTL16, ABO, RRN3P2,
SLC25A51, ZNF137P, UBE3A, LRRC37B, TULP4, ZNF550, CTD-3105H18.18, SMG1P2, SPATA17, C12orf60, ZC3H10, ZNF256, FDPSP7, ZNF404, GHRL, POLR1HASP, KIAA2012, MLYCD, XX-CR54.1, RP5-1021I20.4, KNOP1, HMBOX1, RP11-124L9.2, RP11-252A24.2, RPL13AP6,
CCDC200, ZNF880, GTF2H2C, SMG1P6, OBI1, MRPS31, ZNF608, C10orf143, CENPC, ZNF441, USP10, ZNF260, ZNF551, ACYP2, MOCS3, ESCO1, KCNJ13, DIS3L2, ZNF417, ZNF286B, PARGP1, UBOX5, PPP5D1P, ACSM3, PFN1P8,
MTND1P10, PRPF18, CENPBD1P, CSNK1G1, ZFY, ZNF737, ZNF808, PCDHGA1, VMA12, RP11-504P24.3, FAM149B1, DISP2, LRIF1, AP000347.2, TMEM260, BPIFB9P, RP11-894J14.5, ULK4, C3orf38, RP11-484L7.1, LONP2, OR7E126P, USP3, KIF27, ZNF66,
FBXW8, ZNF596, SYNJ2BP, MTERF1, ZFP90, TM4SF19, SP110, TET1, ZNF816, EIF2S3, ZNF969P, TRIM56, RP3-461F17.3, SGO1, HNRNPA1L2, CTD-2245F17.3, ORC3, IFT70B, TINCR, CC2D2B, BMS1P4, SLC25A24P1, SHISAL2A, RP11-27I1.4, CCDC180,
AC093642.5, NANOG, AAMDC, FAM221A, SCLY, STK4, CROCCP3, PPP1R9B, IL9RP3, CEP41, PDXDC2P, CHMP4A, TRIM17, GNRHR, ACVR2A, SHQ1, UBE2L4, BEND3P1, EBPL, ZNF773, NBDY, UBE2Q2P1, RP11-458D21.5, ZNF718, NT5C1B,
TAC4, RAD17, BCLAF3, RPL23AP87, ZNF480, PDPK2P, SPDYE5, GOLM2, LRIG2, RP11-1070B7.1, CASP8AP2, KRT8P33, RP11-177B4.1, CSPG4P12, PAIP2, PLGLB1, GFOD3P, ZDHHC4, BAZ2B, BMS1, MON1B, KRT8P39, RBBP4P2, BANP, PARG
